Lymphadenopathy
Homo sapiens, Harmonizome dataset DisGeNET Gene-Phenotype Associations

Enlargment (swelling) of a lymph node. (Human Phenotype Ontology, HP_0002716)

Link: https://www.disgenet.org/browser/0/1/0/C0497156
Set type: phenotype
Association: gene-phenotype associations curated from genetic association studies
Measurement: genetic association by data aggregation from genome-wide association and other genetic association studies

Genes (261):
NLRP12, MUC16, ABCC6, FASLG, ADGRV1, ALB, MLN, SMARCA4, JAK3, CDKN2A, IL6, REST, KRT20, PTH, PIK3CA, CHGA, PSTPIP1, IRF8, GPR4, PALLD, ALK, PIK3CB, SLC29A3, HLA-DRB1, RUNX1,
CYBA, ITGA4, MIF, CALR, CCN1, ZAP70, PSMB4, DIS3L2, CD81, C4A, PML, TET2, CASP10, MYOM2, LOC102724971, CTLA4, UNG, FZD9, CXCR4, FIP1L1, STAT4, CD28, TNFRSF13C, CCL21, PLAA,
JAK2, ANXA11, CLEC4D, CD34, SELL, DNASE1L3, BTK, ICAM1, KRAS, CCR7, PRKD1, SLPI, TFRC, MYD88, XIAP, BCL2, C1QA, HLA-B, C3, B2M, SMUG1, SMPD1, IRAK1, LYST, PBX1,
WWOX, TCIRG1, SH2D1A, IL10, BRCA1, ABCA1, TNFRSF13B, PSMB9, FOXC1, AICDA, CCR1, FANCC, IL5, TNFSF13, CEACAM5, DCLRE1C, EFNA4, TCF3, IL23R, NLRC4, PDLIM3, WT1, PRKAR1A, XRCC4, BRCA2,
GPR162, KLRC4-KLRK1, NCF1, MVK, TNFRSF6B, C1R, GPC3, CD79B, MPEG1, ISG15, PTPRC, DLEC1, TNFRSF1A, GINS1, FAS, SERPINA5, PALB2, NLRP3, ERVW-1, IL12A, IGH, ACR, NAT10, EGFR, KLRK1,
RAG2, NT5E, CRP, TRIP13, RARA, MPL, NUMA1, ICOS, BAX, VEGFA, COX8A, UBAC2, CCR10, NFE2L2, STAT3, FH, FOXP3, POU6F2, C9orf72, EML4, TNFRSF1B, STAP2, MEFV, ESR1, GATA2,
CLCN7, CXCR5, ITK, RAG1, IL2, NRP1, ISG20, LRBA, TSC1, CR2, IL2RG, HBEGF, RIPK1, TNFSF11, CYBB, CCR5, ERAP1, KMT2A, TG, LGALS3, IFNGR1, IL7R, TRIM28, PAK3, ASRGL1,
FCER2, ADA, SPAG7, RFXANK, VPS13A, PIK3CG, CHD7, STAT1, SMAD4, ACE, TCP1, IRF2BP2, STIM1, IL2RB, TLR4, LCAT, NFKB2, TBL1XR1, ATRNL1, HAL, MCM4, PRF1, ALPP, TNF, TP53,
TSC2, PIK3CD, ACP5, CCL27, CD70, ATM, KEAP1, CCBE1, FOLH1, NCAM1, RNF6, NOD2, ZBTB16, KRT76, CCND1, RAB27A, IFNG, ADAMTS3, APOA1, IL12RB1, IL2RA, BTNL2, FAT4, ARPC1B, NFKB1,
OTULIN, SNX10, NPM1, RET, POMP, PSMB8, FOXJ1, CARD11, CD27, NCF2, CASP8, PRKCD, MS4A1, CD38, GLB1, IL21R, TPP2, LOC102723407, CD19, STAT5B, TNFSF12, ELANE, KLRC4, NABP1, LIG4,
LAT, ETV6, MME, BCOR, CARD9, CXCL13, F2, LACC1, SPP1, SDC1, TGFBR2
